Gene set: ZNF213-AS1
Species: Homo sapiens
Database: Enrichr library lncHUB lncRNA Co-Expression
Set type: genes whose expression correlates most with the named gene across public RNA-seq samples
Resource: https://amp.pharm.mssm.edu/lnchub/

Genes (100):
INO80E, FLYWCH2, METTL25B, PIGQ, APBB3, FUZ, RHOT2, LMF1, ZNF446, ZNF839, ZNF692, TBC1D17, PJVK, TELO2, PCSK4, NPIPA5, ZNF785, DMAP1, SUGP1, CIRBP, PTOV1, MLST8, DXO, MATCAP1, D2HGDH,
ANKS3, SH2B1, LRRC27, ROGDI, NPIPB7, C20orf96, WDR83, KAT8, INO80B-WBP1, WDR24, GTF2IRD2, EXD3, TMEM175, HEXIM2, ZNF500, HIRIP3, ENKD1, NMRAL1, PRKRIP1, IFT140, NPIPA2, SPSB3, WDR6, DALRD3, ZNF747,
EME2, PCED1A, ZNF174, NPIPA8, ZNF263, DHPS, SIRT3, TSC2, HEMK1, KLHDC9, POLL, NPRL2, NUBP2, GFER, PLA2G6, ZNF768, CIAO3, ZNF688, QTRT1, PAGR1, LUC7L, ZNF205, KCTD13, NPIPA3, HEXD,
ING5, ENDOV, ZNF213, NME3, TUT1, BRICD5, ZNF821, JMJD8, SDR39U1, E4F1, PHKG2, NPRL3, CDK5RAP3, WBP1, BRD3OS, YJU2B, CFAP410, NPIPA9, ANAPC2, NEIL1, NPIPA7, ZNF76, UNKL, STUB1, TCEA2
